# fructosamine metabolic process

Organism: Mus musculus
Source: Gene Ontology annotations
Aspect: biological process
Evidence codes: IDA direct assay; ISO sequence orthology

The chemical reactions and pathways involving fructosamine, a fructose molecule containing an amino group in place of a hydroxyl group.

Genes annotated directly (2):
- Fn3k (fructosamine 3 kinase): acts upstream of or within, IDA PMID:11016445
- Mdp1 (magnesium-dependent phosphatase 1): involved in, ISO

Further genes annotated to more specific terms (2):
Aldh1a1, Aldh1a7

Identifier: GO:0030389
Synonyms: fructosamine metabolism
Parent terms: is a amino sugar metabolic process
Child terms with annotated genes: fructosamine catabolic process (2)
